Organism: Homo sapiens
Source: Probes & Drugs

Targets (6):
- KMT2A (lysine methyltransferase 2A): biochemical pActivity 4.65
- LOXL2 (lysyl oxidase like 2): covalent; biochemical pActivity 6.43; cellular pActivity 6.61
- LOXL3 (lysyl oxidase like 3): cellular pActivity 6.64
- FFP: biochemical pActivity 4.1
- MEN1 (menin 1): biochemical pActivity 4.65
- LOX (lysyl oxidase): covalent; biochemical pActivity 5.5; cellular pActivity 6.26

Compound: Beta-aminopropionitrile
